# Lima1

Organism: Mus musculus
Source: miEAA, miRTarBase mature

microRNAs (4):
- mmu-miR-129-1-3p
- mmu-miR-129-2-3p
- mmu-miR-3064-5p
- mmu-miR-3085-3p
